# platelet alpha granule organization

Organism: Homo sapiens
Source: Gene Ontology annotations
Aspect: biological process
Evidence codes: IEA electronic annotation; IMP mutant phenotype

A process that is carried out at the cellular level which results in the assembly, arrangement of constituent parts, or disassembly of a platelet alpha granule. A platelet alpha granule is a secretory organelle found in blood platelets.

Genes annotated directly (1):
- VPS33B (VPS33B late endosome and lysosome associated): involved in, IMP PMID:16123220; IEA

Identifier: GO:0070889
Synonyms: platelet alpha granule organisation; platelet alpha-granule organization
Parent terms: is a secretory granule organization
